Compound: PD230748
Species: Homo sapiens
Database: Probes & Drugs

Targets (5):
- RAD51 (RAD51 recombinase): biochemical pActivity 5.34
- POLB (DNA polymerase beta): biochemical pActivity 4.05
- RORC (RAR related orphan receptor C): biochemical pActivity 4.55
- ALDH1A1 (aldehyde dehydrogenase 1 family member A1): biochemical pActivity 4.5
- DNAB: biochemical pActivity 5.37
